# medial

Organism: Homo sapiens
Source: Harmonizome dataset GeneRIF Biological Term Annotations
Set type: biological term
Association: gene-biological term associations from literature-supported statements describing functions of genes
Measurement: association by literature curation

Medial is a geometric modifier describing something which is pertaining to, in or toward the middle, for example medial meniscus. (Experimental Factor Ontology, EFO_0001660)

Genes (80):
- ADRA1A (adrenoceptor alpha 1A)
- ADRA1B (adrenoceptor alpha 1B)
- ADRA1D (adrenoceptor alpha 1D)
- APOA5 (apolipoprotein A5)
- APOE (apolipoprotein E)
- APP (amyloid beta precursor protein)
- ARC (activity regulated cytoskeleton associated protein)
- ATF3 (activating transcription factor 3)
- BDNF (brain derived neurotrophic factor)
- CACNA1C (calcium voltage-gated channel subunit alpha1 C)
- CARTPT (CART prepropeptide)
- CD209 (CD209 molecule)
- CFL1 (cofilin 1)
- COMT (catechol-O-methyltransferase)
- CRP (C-reactive protein)
- CXCL8 (C-X-C motif chemokine ligand 8)
- DAOA (D-amino acid oxidase activator)
- DLX2 (distal-less homeobox 2)
- DOP1B (DOP1 leucine zipper like protein B)
- DRD1 (dopamine receptor D1)
- DRD2 (dopamine receptor D2)
- DRD3 (dopamine receptor D3)
- DSTN (destrin, actin depolymerizing factor)
- DTNBP1 (dystrobrevin binding protein 1)
- ELN (elastin)
- FGFR2 (fibroblast growth factor receptor 2)
- FGFR3 (fibroblast growth factor receptor 3)
- FOS (Fos proto-oncogene, AP-1 transcription factor subunit)
- GABRA5 (gamma-aminobutyric acid type A receptor subunit alpha5)
- GAL (galanin and GMAP prepropeptide)
- GPHN (gephyrin)
- GRN (granulin precursor)
- HCRT (hypocretin neuropeptide precursor)
- HGF (hepatocyte growth factor)
- HID1 (HID1 domain containing)
- HIF1A (hypoxia inducible factor 1 subunit alpha)
- HTR1A (5-hydroxytryptamine receptor 1A)
- IGFBP2 (insulin like growth factor binding protein 2)
- IL2 (interleukin 2)
- LIMK1 (LIM domain kinase 1)
- LOXL1 (lysyl oxidase like 1)
- MAOA (monoamine oxidase A)
- MAOB (monoamine oxidase B)
- MAPT (microtubule associated protein tau)
- MMP2 (matrix metallopeptidase 2)
- MMP9 (matrix metallopeptidase 9)
- MYH6 (myosin heavy chain 6)
- MYO5A (myosin VA)
- NF1 (neurofibromin 1)
- NGF (nerve growth factor)
- NPPB (natriuretic peptide B)
- NR5A1 (nuclear receptor subfamily 5 group A member 1)
- NRG1 (neuregulin 1)
- PTGER2 (prostaglandin E receptor 2)
- PTGIR (prostaglandin I2 receptor)
- RAB33B (RAB33B, member RAS oncogene family)
- RAB6A (RAB6A, member RAS oncogene family)
- RGP1 (RGP1 partner of RAB6A GEF complex)
- SCN1A (sodium voltage-gated channel alpha subunit 1)
- SHBG (sex hormone binding globulin)
- SLC16A7 (solute carrier family 16 member 7)
- SLC18A3 (solute carrier family 18 member A3)
- SLC26A5 (solute carrier family 26 member 5)
- SLC2A1 (solute carrier family 2 member 1)
- SLC6A4 (solute carrier family 6 member 4)
- SNCA (synuclein alpha)
- SOX6 (SRY-box transcription factor 6)
- STIM1 (stromal interaction molecule 1)
- STIM2 (stromal interaction molecule 2)
- TARDBP (TAR DNA binding protein)
- TIMP1 (TIMP metallopeptidase inhibitor 1)
- TIMP2 (TIMP metallopeptidase inhibitor 2)
- TLR4 (toll like receptor 4)
- TNF (tumor necrosis factor)
- TNFAIP3 (TNF alpha induced protein 3)
- TRPC3 (transient receptor potential cation channel subfamily C member 3)
- TRPC4 (transient receptor potential cation channel subfamily C member 4)
- TRPC6 (transient receptor potential cation channel subfamily C member 6)
- VEGFA (vascular endothelial growth factor A)
- ZEB2 (zinc finger E-box binding homeobox 2)
